# actomyosin

Organism: Homo sapiens
Source: miEAA, miRPathDB GO Cellular component mature

microRNAs (10):
- hsa-miR-193b-3p
- hsa-miR-1-3p
- hsa-miR-133a-3p
- hsa-miR-221-3p
- hsa-miR-23a-3p
- hsa-miR-133b
- hsa-miR-145-5p
- hsa-miR-5581-3p
- hsa-miR-4684-3p
- hsa-miR-4533
